# TG(20:2n6/o-18:0/22:5(4Z,7Z,10Z,13Z,16Z))

Organism: Homo sapiens
Source: Harmonizome dataset HMDB Metabolites of Enzymes
Set type: metabolite
Association: protein-metabolite associations by manual literature curation
Measurement: association by literature curation

Genes (34):
DGAT1 PLB1 LIPA APOA4 PNPLA3 LIPG APOE APOA5 PNPLA4 MOGAT2 CETP MOGAT1 LPL CPT1B MTTP CPT1A CES1 CPT2 LIPF MOGAT3 APOB LIPC SLC27A1 PNLIP PNLIPRP2
DGAT2 CD36 APOC3 CEL PNLIPRP1 MGLL LIPE P4HB APOA1

Link: http://www.hmdb.ca/metabolites/HMDB53646
